# Fraser syndrome 1

Organism: Homo sapiens
Source: GenCC gene-disease validity submissions

Genes (2):
- FRAS1 (Fraser extracellular matrix complex subunit 1): strong (autosomal recessive, Labcorp Genetics (formerly Invitae)) PMID:12766769 PMID:16894541; definitive (autosomal recessive, G2P) PMID:12766769 PMID:15838507; strong (autosomal recessive, PanelApp Australia) PMID:12766769 PMID:18671281; definitive (autosomal recessive, Natera)
- FREM2 (FRAS1 related extracellular matrix 2): strong (autosomal recessive, Labcorp Genetics (formerly Invitae)) PMID:15838507 PMID:18203166

Identifier: MONDO:0054737
